Cell type: Plasma cells, Cerebrospinal fluid
Species: Homo sapiens
Database: singleCellBase
Papers: A pathogenic and clonally expanded B cell transcriptome in active multiple sclerosis
Tissue: Cerebrospinal fluid

Markers, PMID 32859762 (5):
IGHM IGKV IGH IGLV IGHA
